GO term: negative regulation of protein localization to centrosome
Species: Gallus gallus
Database: Gene Ontology annotations
Description: Any process that stops, prevents or reduces the frequency, rate or extent of protein localization to centrosome.
Identifier: GO:1904780
Synonyms: down regulation of protein localisation to centrosome; down regulation of protein localization to centrosome; down-regulation of protein localisation to centrosome; down-regulation of protein localization to centrosome; downregulation of protein localisation to centrosome; downregulation of protein localization to centrosome
Parent terms: is a negative regulation of protein localization; is a regulation of protein localization to centrosome
Regulates: negatively regulates protein localization to centrosome
Aspect: biological process
Evidence codes: IEA electronic annotation

Genes annotated directly (2):
- NSFL1C (NSFL1 cofactor): involved in, IEA
- UBXN2B (UBX domain protein 2B): involved in, IEA
